Organism: Homo sapiens
Source: Harmonizome dataset GO Biological Process Annotations 2015
Set type: biological process

Genes (92):
ABCA1 ABCB9 ACVR2B ANXA1 AQP1 AQP10 AQP11 AQP3 AQP7 AQP9 CACNA1C CAMK2G CARTPT CD209 CDH17 CDK16 CLEC4M CPLX1 CPLX3 CRHR1 CYB5R4 DISP1 EDN1 EDN3 EIF2AK3
EXOC3L1 FAM3B FFAR1 FKBP1B FOLR1 FOLR2 FOLR3 GAL GHRH GHRHR GHRL GHSR GPR119 HNF1B HTT IL1RN IL6 ILDR2 LEP LTBP4 MAFA MC4R MMP7 MYO5A NEUROD1
NHERF1 NPFF PCLO PDPN PDX1 PTPRN RAB11B RAB11FIP2 RAB11FIP5 RAB1A RAPGEF4 RIMS2 SLC14A1 SLC14A2 SLC15A1 SLC15A2 SLC15A3 SLC15A4 SLC15A5 SLC18A2 SLC19A1 SLC19A2 SLC22A8 SLC25A32 SLC30A8
SLC38A3 SLC38A7 SLC46A1 SLC5A6 SMAD2 SMPD3 SNX19 STXBP3 TACR2 TAP1 TAP2 TAPBP TRPV4 UBE2Q1 UPK3A VGF VIP

Gene set: amide transport
The directed movement of an amide, any compound containing one, two, or three acyl groups attached to a nitrogen atom, into, out of or within a cell, or between cells, by means of some agent such as a transporter or pore. (Gene Ontology, GO_0042886)
Link: http://amigo.geneontology.org/amigo/term/GO:0042886
